MP:0000281 abnormal interventricular septum morphology
Mus musculus, Enrichr library MGI Mammalian Phenotype 2017

Set type: genes associated with a phenotype

Genes (50):
- Ackr3 (atypical chemokine receptor 3)
- Bmpr2 (bone morphogenetic protein receptor type 2)
- Ccn1 (cellular communication network factor 1)
- Cited2 (Cbp/p300-interacting transactivator, with Glu/Asp-rich carboxy-terminal domain, 2)
- Cxcr4 (C-X-C motif chemokine receptor 4)
- Des (desmin)
- Dhrs3 (dehydrogenase/reductase 3)
- Dnmt3b (DNA methyltransferase 3B)
- Egln1 (egl-9 family hypoxia-inducible factor 1)
- Epor (erythropoietin receptor)
- Epo (erythropoietin)
- Fgf15 (fibroblast growth factor 15)
- Fkbp1b (FK506 binding protein 1b)
- Gata4 (GATA binding protein 4)
- Gja1 (gap junction protein, alpha 1)
- Grk2 (G protein-coupled receptor kinase 2)
- Gys1 (glycogen synthase 1, muscle)
- Hand1 (heart and neural crest derivatives expressed 1)
- Hand2 (heart and neural crest derivatives expressed 2)
- Hexim1 (hexamethylene bis-acetamide inducible 1)
- Ift140 (intraflagellar transport 140)
- Igf2r (insulin-like growth factor 2 receptor)
- Il6 (interleukin 6)
- Jarid2 (jumonji and AT-rich interaction domain containing 2)
- Klf3 (Kruppel-like transcription factor 3 (basic))
- Tbx1 (T-box 1)
- Loxl2 (lysyl oxidase-like 2)
- Ltbp4 (latent transforming growth factor beta binding protein 4)
- Ly6e (lymphocyte antigen 6 family member E)
- Naca (nascent polypeptide-associated complex alpha polypeptide)
- Nfatc1 (nuclear factor of activated T cells, cytoplasmic, calcineurin dependent 1)
- Nodal (nodal growth differentiation factor)
- Nos3 (nitric oxide synthase 3, endothelial cell)
- Osr1 (odd-skipped related transcription factor 1)
- Pax3 (paired box 3)
- Pbrm1 (polybromo 1)
- Pdpn (podoplanin)
- Pip5k1c (phosphatidylinositol-4-phosphate 5-kinase, type 1 gamma)
- Pitx2 (paired-like homeodomain transcription factor 2)
- Ccn3 (cellular communication network factor 3)
- Ppp1r13l (protein phosphatase 1, regulatory subunit 13 like)
- Ppp2r5c (protein phosphatase 2, regulatory subunit B', gamma)
- Rxra (retinoid X receptor alpha)
- Scube3 (signal peptide, CUB domain, EGF-like 3)
- Sox4 (SRY (sex determining region Y)-box 4)
- Ssr1 (signal sequence receptor, alpha)
- Tab1 (TGF-beta activated kinase 1/MAP3K7 binding protein 1)
- Thbs1 (thrombospondin 1)
- Vcan (versican)
- Vegfa (vascular endothelial growth factor A)
